Organism: Homo sapiens
Source: Enrichr library Rare Diseases AutoRIF ARCHS4 Predictions
Set type: genes associated with a disease
Resource: https://amp.pharm.mssm.edu/geneshot/

Genes (200):
MAPKAPK2, PLAUR, RAPGEF1, NCF2, CSK, SLAMF7, C5AR1, IRF1, OGFR, GRK2, FCER1G, CD14, THEMIS2, PRKCD, ADA2, GPSM3, LCP2, C3AR1, PLEKHO2, SPI1, CD274, NCF1C, NFKBIE, MAN2B1, TMEM127,
FCGRT, TLR2, ARAP1, SMAP2, PLCB2, RELB, LITAF, EHBP1L1, LYN, ARHGAP4, STX11, N4BP1, CCR5, ARHGAP30, CHST11, CTSZ, HCK, IFI30, RPS6KA1, MYD88, CYBB, LILRB1, NINJ1, TNFRSF14, HLA-E,
HLA-A, CCR1, MPEG1, PIK3AP1, PTPN6, ACSL1, MYO9B, ISY1-RAB43, LAPTM5, TFEB, NFAM1, PIK3R5, IL10RA, IFNGR2, TNFAIP2, PIM3, SLC43A2, AOAH, TCIRG1, PARP10, HK3, GPR132, ADAM8, ADORA2A, HELZ2,
RIN3, ITGAX, LRP10, SBNO2, GMIP, FGR, TYK2, STXBP2, NCKAP1L, IRF9, NFKB2, NCF4, NCF1, SH3BP1, CSF1R, VSIR, NOD2, NFKB1, TNFRSF1B, LILRB4, ICAM1, TOM1, KLF13, IRF5, NCF1B,
AQP9, STK40, PILRA, ARHGAP45, SUN2, GNAI2, LCP1, WAS, CYTH4, TLR4, LGALS9, RNF19B, ARHGAP27, PFKFB3, WIPF1, IL1RN, GPR84, ELF4, PPM1M, CYTH1, TYMP, ALOX5, CEBPB, CYBA, TRAF1,
IL17RA, ZC3H12A, MGAT1, CD53, SQOR, TNIP1, IL4R, EHD1, CSF2RB, VAV1, RASSF5, TYROBP, PLEKHO1, NPL, NADK, MX2, LILRB3, STAT6, AMPD3, ADGRE2, HCLS1, RNF149, DHX58, LRRC25, TAP1,
CD68, ARRB2, CASP5, LILRB2, RELT, TBXAS1, PPP1R18, PARP12, BCL3, CTSS, IL6R, HLA-B, GRAMD1A, TGFB1, MOB3C, OSCAR, ELL, FMNL1, MYO1G, SLC15A3, MYO1F, GBP2, ADGRE5, LSP1, EFHD2,
CCRL2, TLR8, CD4, CHST15, LILRA6, RHOG, SIRPA, PSAP, CLEC4E, UNC93B1, TICAM1, MSC, SIGLEC1, DOCK2, AP5B1, APOBR, EMILIN2, PTAFR, TRIM25, SIGLEC9, GRN, VASP, SECTM1, NLRC5, SHKBP1

Gene list: Brucellosis
